Organism: Homo sapiens
Source: ChEA3 tissue library, brain
Content: genes co-expressed with the factor in samples of this tissue

Co-expressed genes (300):
TTYH3, TRIM28, EEF2, EFNA2, PRRC2A, MAZ, PTPRS, AGRN, DCHS1, DPYSL3, LLGL1, BAG6, ARHGAP33, FADS2, PLPPR3, CACNG4, DPYSL5, TSSK5P, FSCN1, STRN4, PLXNA1, GOLGA2P7, IGLON5, AKT1, DBN1,
DOT1L, CACNA1H, RAI1, UBA1, SBK1, PTP4A1P7, U2AF2, LDB1, FASN, SF3A2, GANAB, PLXNB2, ZMIZ1, CDH24, HNRNPL, APC2, ILF3, FBN3, VANGL2, CELSR3, SCRIB, EIF4G2, TUBB3, PRKCSH, B4GALNT4,
PRRC2B, KIF21B, SREBF2, PLCG1, CNTFR, SEMA6C, TMEM132A, WDR6, FBXL19, CNOT12, MAGED4B, TNRC18, SELENON, MAGED4, RAVER1, IGSF3, TUBB2B, MMP15, NES, GPC2, DDR1, CELSR2, ADAMTS10, CELF3, DDX17,
NLGN2, SRRM2, POLR2A, CCAR2, GPSM1, H1-0, KHSRP, GRIN2D, HNRNPK, CPSF1, NOTCH3, ADAMTS7, SEPTIN9, CARM1, ATXN2L, PBX2, SDC3, CRMP1, LMNB2, H1-10, NUMA1, NOTCH1, CHD3, CAMSAP3, PRR12,
INTS1, KDM6B, MARCKSL1, NEO1, C1QL4, SF1, SLC35E2B, CRB2, GRAMD1A, GTF2I, SRCAP, PLXNB1, DCAF15, ISLR2, ZNF664, SLC34A3, TUBB, NYNRIN, GNB1, MAST2, KDM5C, PTPRF, SEMA3F, TMEM259, AFDN,
ABL1, DMPK, HNRNPUL1, MATCAP1, MTA2, FAM171A2, YWHAQ, LASP1, CALR, NDOR1, SMARCB1, KIF26A, GMIP, GPR45, AC138035.3, WASH5P, CHERP, OBSL1, DAG1, INPPL1, SEC61A1, EIF4G1, EXOC7, ZC3H7B, SRC,
TBC1D16, SCAF1, GTPBP1, PTK7, SLC39A7, AP2B1, FLNA, ACIN1, PTOV1, IGFBP2, CIC, NDST1, GPRIN1, FZR1, EHMT2, GNG2, DDX39B, SLC25A29, CROCC, LRP5, SEC16A, PKN1, LTBP4, ANO8, GALNT2,
GIGYF1, WDR82, DLG5, MEGF6, EEF1G, RGL2, RAC3, PHF2, PODXL2, NKX1-1, HNRNPUL2-BSCL2, CTNND1, CYTH2, GNB2, LENG8, SLC9A3, YBX1, KIRREL1, ATN1, NCKAP5L, PRRT4, MCL1, AL034550.1, SYNGAP1, IFT140,
GNAI2, CIZ1, TAF1C, NFE2L1, GNAS, SCARF2, CHD4, SCRT2, MAB21L2, HCFC1, ZNF865, INA, MTCL2, CUL7, RGMB, PDIA3, VAT1, RPL7P30, MVB12B, SULF2, SH3PXD2B, PPAN-P2RY11, ADCY6, ZNF512B, KMT2D,
MEGF8, EWSR1, ANAPC2, PCBP4, CTD-2575K13.6, LRRC4B, NT5DC2, ZSWIM8, BLTP2, ZNF316, SBF1, HDLBP, MAP6, CACNG7, DVL3, TIMP2, TAOK2, LRFN4, CD276, NOP9, GPC1, DPYSL4, ZFTA, TSPAN11, MICAL1,
BCL9L, CCDC78, KLHL17, ROBO3, GTF2IP4, FBRS, CPXM1, GRIK5, ARFGAP1, ISY1-RAB43, HDGF, NNAT, RNF40, TRIO, MED12, SMARCA4, MRC2, VASH1, L1CAM, CRACD, CICP14, AKAP8L, TRRAP, BAHCC1, CDC42BPB,
EIF3C, USP5, MYO9B, FUS, RUSF1, NSD2, MGRN1, TRIM67, PLXNA3, MAB21L1, P4HB, PRR36, CCNL2, ACTG1, MEIS3, CADM4, OBSCN, PTMS, FIGNL2, SLC75A1, RPS2P5, EVL, SMG5, GCN1, PSMD3

Transcription factor: ZBTB12 (zinc finger and BTB domain containing 12)
